Disease: pernicious anemia
Species: Rattus norvegicus
Database: Alliance of Genome Resources disease annotations
Description: A nutritional deficiency disease that is characterized by a decrease in red blood cells due to malabsorption of vitamin B12, has symptom fatigue, pallor, shortness of breath, glossitis, ataxia, and/or paresthesia, has material basis in atrophic gastritis, autoimmune disorder affecting the production or function of intrinsic factor, and/or genetic factors.
Identifier: DOID:13381
Synonyms: Addison's anaemia; Addison's anemia; Addison anemia; Addisons anemia; Biermer's anaemia; Biermer's anemia
Parent terms: is a vitamin B12 deficiency; is a megaloblastic anemia
Child terms with annotated genes: congenital intrinsic factor deficiency (1)
Evidence codes: IEA electronic annotation

Associated genes (1):
- Cblif (cobalamin binding intrinsic factor): implicated via orthology, IEA based on CBLIF (Hsa)
